negative regulation of quinolinate biosynthetic process
Canis lupus familiaris, Gene Ontology annotations

Any process that stops, prevents or reduces the frequency, rate or extent of quinolinate biosynthetic process.

Identifier: GO:1904985
Synonyms: down regulation of quinolinate anabolism; down regulation of quinolinate biosynthesis; down regulation of quinolinate biosynthetic process; down regulation of quinolinate formation; down regulation of quinolinate synthesis; down-regulation of quinolinate anabolism
Parent terms: is a negative regulation of biosynthetic process; is a negative regulation of small molecule metabolic process; is a regulation of quinolinate biosynthetic process
Regulates: negatively regulates quinolinate biosynthetic process
Aspect: biological process
Evidence codes: IEA electronic annotation

Genes annotated directly (1):
- ACMSD (aminocarboxymuconate semialdehyde decarboxylase): involved in, IEA
